Organism: Xenopus tropicalis
Source: Alliance of Genome Resources disease annotations
Evidence codes: IEA electronic annotation

Associated genes (1):
- efemp1 (EGF containing fibulin extracellular matrix protein 1): implicated via orthology, IEA based on EFEMP1 (Hsa), Efemp1 (Mmu) | marker via orthology, IEA based on EFEMP1 (Hsa)

Disease: Doyne honeycomb retinal dystrophy
A retinal drusen characterized by yellow-white deposits (drusen) that accumulate beneath the retinal pigment epithelium in the posterior pole of the eye in a honeycomb pattern and that has material basis in mutations in the EFEMP1 gene on chromosome 2p16.
Identifier: DOID:0060745
Synonyms: DHRD; Malattia Leventinese
Parent terms: is a autosomal dominant disease; is a optic disk drusen; is a retinal drusen
